Organism: Aspergillus nidulans FGSC A4
Source: Gene Ontology annotations
Aspect: cellular component
Evidence codes: IBA biological aspect of ancestor; IEA electronic annotation

Genes annotated directly (4):
- pex13 (peroxin PEX13): part of, IBA; IEA
- nudG (dynein light chain nudG): part of, IEA
- ANIA_06258: part of, IBA
- pex14: part of, IBA

GO term: peroxisomal importomer complex
A protein complex responsible for transporting proteins into the peroxisomal matrix. An example of this complex is Pex14 found in S. cerevisae which has 9 core components and 12 transient interaction partners.
Identifier: GO:1990429
Synonyms: peroxisomal import pore; peroxisomal protein import machinery
Parent terms: is a transporter complex
